Organism: Homo sapiens
Source: Enrichr library Jensen COMPARTMENTS
Set type: proteins located in a subcellular compartment
Resource: http://compartments.jensenlab.org/

Genes (82):
- 18S
- 28S
- 45S
- 5S
- ADCY5 (adenylate cyclase 5)
- ADSL (adenylosuccinate lyase)
- AMD1 (adenosylmethionine decarboxylase 1)
- AQP5 (aquaporin 5)
- ARPP21 (cAMP regulated phosphoprotein 21)
- BMP15 (bone morphogenetic protein 15)
- CARM1 (coactivator associated arginine methyltransferase 1)
- CCKBR (cholecystokinin B receptor)
- CD1A (CD1a molecule)
- CDC27 (cell division cycle 27)
- CFB (complement factor B)
- CLEC3B (C-type lectin domain family 3 member B)
- COIL (coilin)
- COMMD6 (COMM domain containing 6)
- CTBP2 (C-terminal binding protein 2)
- CYP7A1 (cytochrome P450 family 7 subfamily A member 1)
- DESI2 (desumoylating isopeptidase 2)
- EID2 (EP300 interacting inhibitor of differentiation 2)
- EXOC1 (exocyst complex component 1)
- F11R (F11 receptor)
- FAM20C (FAM20C golgi associated secretory pathway kinase)
- FANCL (FA complementation group L)
- FBL (fibrillarin rRNA 2'-O-methyltransferase)
- FGF10 (fibroblast growth factor 10)
- FGF19 (fibroblast growth factor 19)
- FUT3 (fucosyltransferase 3 (Lewis blood group))
- GDF6 (growth differentiation factor 6)
- GGA2 (golgi associated, gamma adaptin ear containing, ARF binding protein 2)
- GPI (glucose-6-phosphate isomerase)
- H4C1 (H4 clustered histone 1)
- H4C11 (H4 clustered histone 11)
- H4C13 (H4 clustered histone 13)
- H4C14 (H4 clustered histone 14)
- H4C15 (H4 clustered histone 15)
- H4C16 (H4 histone 16)
- H4C2 (H4 clustered histone 2)
- H4C3 (H4 clustered histone 3)
- H4C4 (H4 clustered histone 4)
- H4C5 (H4 clustered histone 5)
- H4C6 (H4 clustered histone 6)
- H4C8 (H4 clustered histone 8)
- H4C9 (H4 clustered histone 9)
- IVL (involucrin)
- LARGE-AS1 (LARGE antisense RNA 1)
- LDLRAP1 (low density lipoprotein receptor adaptor protein 1)
- NDUFA6 (NADH:ubiquinone oxidoreductase subunit A6)
- NOA1 (nitric oxide associated 1)
- NPM1 (nucleophosmin 1)
- NUCLEOLIN (nucleolin multifunctional protein)
- NXN (nucleoredoxin)
- OPA3 (outer mitochondrial membrane lipid metabolism regulator OPA3)
- P3H4 (prolyl 3-hydroxylase family member 4 (inactive))
- PARP9 (poly(ADP-ribose) polymerase family member 9)
- PCSK5 (proprotein convertase subtilisin/kexin type 5)
- PGD (phosphogluconate dehydrogenase)
- PITX2 (paired like homeodomain 2)
- PNLIP (pancreatic lipase)
- POLI (DNA polymerase iota)
- POLR1G (RNA polymerase I subunit G)
- POR (cytochrome p450 oxidoreductase)
- PRINS (psoriasis associated non-protein coding RNA induced by stress)
- PYDC1 (pyrin domain containing 1)
- RNU1-1 (RNA, U1 small nuclear 1)
- RRS1 (regulator of ribosome synthesis 1)
- RTN4IP1 (reticulon 4 interacting protein 1)
- SAXO6 (stabilizer of axonemal microtubules 6)
- SP2 (Sp2 transcription factor)
- SPRY1 (sprouty RTK signaling antagonist 1)
- TECR (trans-2,3-enoyl-CoA reductase)
- TET2 (tet methylcytosine dioxygenase 2)
- TFAP2A (transcription factor AP-2 alpha)
- TOP1 (DNA topoisomerase I)
- TPM1 (tropomyosin 1)
- U2
- UBTF (upstream binding transcription factor)
- USH1G (USH1 protein network component sans)
- WNT10A (Wnt family member 10A)
- ZPBP (zona pellucida binding protein)

Set: Nucleolus organizer region
